Organism: Xenopus tropicalis
Source: Gene Ontology annotations
Aspect: biological process
Evidence codes: IEA electronic annotation

Genes annotated directly (1):
- vps37b (VPS37B, ESCRT-I subunit): acts upstream of or within, IEA

GO term: viral budding via host ESCRT complex
Viral budding which uses a host ESCRT protein complex, or complexes, to mediate the budding process.
Identifier: GO:0039702
Parent terms: is a viral budding
